Gene set: hsa-miR-508-5p
Species: Homo sapiens
Database: Harmonizome dataset TargetScan Predicted Nonconserved microRNA Targets
Link: http://www.targetscan.org/cgi-bin/targetscan/vert_70/targetscan.cgi?mirg=hsa-miR-508-5p
Set type: microRNA
Association: target gene-microRNA associations predicted using nonconserved miRNA seed sequences
Measurement: association by computational motif search

Genes (551):
UBA52, MYO6, BLTP3B, MIS18BP1, TSGA10, VEZT, CYYR1, ITSN2, CDH19, CRISP3, TMEM87B, SLC9A6, ZNF91, MTRNR2L7, FAM169A, WDR43, ADAMTS19, CYP3A4, SCYL3, MSRB1, KNL1, STAG3L1, ZG16B, CEP20, EIF5B,
EMP1, UBA3, POTEA, CWC25, SIRT5, C2CD4C, SDHC, ZNF45, CCBE1, SERAC1, CAST, SLC25A20, CCL13, FBLN1, RPAIN, SIAH3, TECPR2, ZNF814, CRISP1, ZNF853, EDEM1, SCML1, SLC24A1, WDR89, UBE2V2,
TRIM36, GLT1D1, COA7, MINPP1, SLC39A8, POLR1H, SKP2, RGS20, SLC7A6, PPM1A, TM4SF19, AOPEP, CNST, KRABD3, PIF1, TAP1, PRCP, TMEM163, REEP6, XYLT2, JADE3, DUS4L, CTDSPL2, SPDYA, ANKRD28,
RAB4A, SLC36A2, GREB1, NET1, FLG, UACA, KGD4, BBIP1, CHRNB2, INTS6, KRT12, GAD2, ITIH5, CLXN, GALNT9, TCP11, TIPRL, BRF2, GALP, GTPBP8, LHFPL1, DPH3P1, SELENOH, RBM4, F8,
ARMC7, ATP11A, EFNA1, SKIDA1, GOLM1, ZNF681, ALDH4A1, IP6K3, LIN28B, CHEK1, YBEY, WDR33, TMEM41A, USP48, ADRB3, PHKG2, LILRB2, GBP6, MSS51, SP140, EPHA4, CHMP5, TRNAU1AP, APOBEC3D, MIS12,
BLTP1, KCNH8, SLC25A25, MBNL3, CDS1, GIPR, STX12, SLC1A5, CDAN1, SHISA3, KCNG4, EXO1, CCN5, ZFP57, TNNI1, ZBED11, KLRD1, ECHDC1, UBE2N, TEF, GMNC, ACTR2, NUAK2, SLC25A11, NOCT,
TMEM97, DNMT3A, KBTBD13, ZMAT3, ARAP3, CHST7, SLC5A8, CAT, PDCD2, SMIM15, POTEM, SLC35E2B, ZNF592, RAB33A, CDH17, PEF1, PDCL, KCNE3, DPF2, GGA1, FBXO32, RAB23, SRD5A1, THEM6, ZNF606,
PDE4DIP, NKD1, SLC35F2, DVL1, SNTA1, DNAAF2, MAN1A1, PRDM4, SACS, LY6S-AS1, FBXO44, DIS3L2, COLQ, LILRA1, PRPF18, MYBPC2, ARMCX3, CHRFAM7A, REPIN1, ZNF215, DMRTA1, FOXR2, NIN, CTNS, MARCHF9,
UBE4A, BTBD1, FUT9, DHX57, FGB, KIF13A, IL12RB1, ZNF529, AKAIN1, SEPTIN14, EPHA3, SCAF4, ALS2, KLHL4, CHDH, FAM110C, MPP4, OR2W5, FAM111A, RBM28, SLC25A43, TM4SF20, CLEC5A, TRIM9, COL9A2,
SMIM19, NAPB, INSYN2A, PGCKA1, KRT75, FBXO5, PTGDR2, HPRT1, ADAMTS15, ARF6, RETREG3, CEP350, ALDH1A3, SLC25A24, ZNHIT6, ARFIP1, ABCC12, LAMP2, DAB2, SKAP2, TMEM116, FERRY3, ARHGAP18, ERCC6L2, RDH10,
CDC14B, CD80, ARL10, CBLIF, GGA2, BTF3L4, HOOK2, PMEL, WDR37, MYOM3, HSPA12A, FOXE1, LDLRAP1, CCDC85A, PTPRJ, CYP1B1, UQCRB, SRR, ACBD3, ARL6IP5, ADA2, HHAT, ALDH1B1, NBAS, CALHM3,
CCN4, CTSC, CD2, FN1, STIL, KLHL1, ARHGAP12, DAAM1, CCDC73, HES2, RNPEP, SIX1, IPO5, DZIP1, SLC25A44, RELT, RPP30, FGFBP2, CRYBG1, FAM171B, ZNF700, ADH7, CD79B, VIPR1, AP1S2,
CXCL11, PDZD2, DLG1, JAG1, PAQR7, FGD2, AARD, ZNF501, HPS5, UMPS, ELFN2, MAGEA5P, APBB1, TBXA2R, SLC4A7, FZD7, OTUD1, SLC25A35, TMEM196, RGS7, RBM43, PRKD3, PTK2, COX6B2, SRPRB,
NPY2R, EGLN3, GRB10, BCAP29, TRIM45, FAM20A, UAP1, LOC100533997, KRR1, WWTR1, TP53INP1, CYB5B, HDAC8, ZFP36L1, TMOD1, ARIH2OS, RAB18, ITPR2, DLC1, SWT1, SPATA19, ACACA, SOX11, SBSPON, MAK16,
PTPN12, TAGAP, RPS3, ZNF200, TSPAN3, GPR37L1, RCAN2, PCSK1, SOAT1, CBLN3, SETX, PCID2, OXSR1, ERGIC2, USP51, NEFH, COA5, UBTD2, CCNE2, CLN5, FAM169BP, MIR205HG, LUZP1, ZNF737, BIRC2,
MED9, COA4, ZNF764, ATP5IF1, GCH1, TPCN2, ASCL2, RTN1, CLNS1A, TMEM218, FBXW7, STPG4, ELF2, CILK1, UBA5, TPD52L3, COL6A3, MIEF1, PPP6C, IL20RA, CNTD1, PRSS12, ATP13A4, PLCD4, DPPA4,
EFTUD2, CPSF4, CES3, ARAP2, C8orf44, PNN, C2CD5, MFAP3, CHMP4B, NIT2, PYGM, KIAA1549, EIF3D, PSD3, PDE4B, TRIM24, FAM133A, USB1, PPP3R2, SLC38A4, PSAT1, PATJ, KIAA1549L, FAM185A, TRAF6,
DAZAP2, FUS, RBM41, PTGS1, TRAF1, SKA3, GPNMB, PRKCH, POU5F1, P4HA3, HDAC4, TMUB2, F3, ZNF263, ZNF619, ELOA, SAMD9, WDR55, LMAN2L, FAM135B, PEBP1, SNAPC3, ELK4, RASAL1, SLC30A5,
FLT3, BAZ1B, TTC22, CDKN2A, SIT1, DMD, MINDY2, SPINK2, LPAR1, B3GALT6, SLC47A2, CKAP2, IL27, BPY2C, BPY2, SLU7, HYAL2, SIDT1, CD24, BCAP31, CARNMT1, CSPP1, LINGO1, KRT77, SPTSSB,
BPY2B, GHRHR, AKIP1, ANKRD34C, TYRO3, RP9, C11orf86, NDUFV3, NEIL2, RCSD1, FNDC5, CD207, PCYOX1, KLHL23, GEMIN8, ANGPTL3, PVR, ZG16, A4GNT, UHMK1, SSR3, FEM1C, SELP, ZNF552, ELL3,
IFIT3, IL3, PTGIR, INSIG1, PHOSPHO2-KLHL23, SLC12A3, HYPK, RNLS, TMEM82, PTS, NTRK2, SH3D19, USH1C, FANCF, EEIG1, EXD1, RHD, PLK3, ASTN1, NSD2, MYLK4, DISC1, DCN, POU5F1B, LY75,
PRPSAP1, DYNLL2, SPAG11B, PLAAT3, SYTL5, PLEKHH2, ADGRV1, TOR1AIP2, DBR1, PTGES, COL9A1, ACADL, DCP2, ANKRD54, OGFOD3, BRD2, ARB2A, SART3, DIDO1, ATF7IP2, DYNC1LI1, ZNF543, ASAP2, TSPAN14, BRIP1,
NOLC1
